Organism: Mus musculus
Source: Gene Ontology annotations
Aspect: molecular function
Evidence codes: IBA biological aspect of ancestor; IDA direct assay; IEA electronic annotation; IMP mutant phenotype; ISA sequence alignment; ISO sequence orthology; ISS sequence or structural similarity; NAS non-traceable author statement; TAS traceable author statement

Genes annotated directly (36):
- Ambn (ameloblastin): enables, IMP PMID:16674693; IBA
- Amelx (amelogenin, X-linked): enables, IMP PMID:16674693
- Areg (amphiregulin): enables, IBA; ISO; IEA
- Ccn5: enables, ISA PMID:9742130
- Clec11a (C-type lectin domain family 11, member a): enables, ISS; IBA; IEA; ISO
- Cntf: enables, IBA; IEA; ISO
- Cripto (cripto, EGF-CFC family member): enables, IEA; ISO; ISO PMID:8006041
- Egf: enables, ISO; IBA; IEA
- Epgn (epithelial mitogen): enables, IDA PMID:11278323; IDA (occurs in epithelial cell; part of positive regulation of epithelial cell proliferation; part of cell surface receptor signaling pathway) PMID:11278323; IBA; IEA; 1 more
- Ereg (epiregulin): enables, IBA; ISO; IEA
- Fbrs (fibrosin): enables, IDA PMID:7892239
- Fgf2: enables, IDA PMID:15608665; IEA; IBA; ISO
- Fgf20: enables, IEA; ISS (occurs in midbrain dopaminergic neuron); IBA; ISO
- Gkn1 (gastrokine 1): enables, IDA PMID:12851218
- Hbegf: enables, IDA PMID:1840698; IBA; ISO; IEA
- Hdgf: enables, ISO PMID:9299445
- Hspe1-rs1 (heat shock protein 1 (chaperonin 10), related sequence 1): enables, IDA PMID:11210183
- Il11 (interleukin 11): enables, IBA; IEA; ISO; ISS PMID:2145578
- Il12a (interleukin 12a): contributes to, IEA; ISO | enables, IEA
- Il12b (interleukin 12b): contributes to, IEA; ISO
- Il3 (interleukin 3): enables, IDA (occurs in mast cell) PMID:12714518; IDA (occurs in pro-B cell) PMID:7957045; IEA
- Il7 (interleukin 7): enables, IDA PMID:12970760; IEA
- Jag2 (jagged 2): enables, IEA; ISO; ISS PMID:10383933
- Lif: enables, IMP (occurs in fibroblast) PMID:1522892; ISO; IBA; IEA
- Nenf: enables, IDA (occurs in CNS neuron (sensu Vertebrata); occurs in cerebral cortex) PMID:15605373; IBA
- Nrtn (neurturin): enables, IDA PMID:8945474; IDA PMID:9576965; IEA; IBA; 1 more
- Osgin1: enables, IBA; IEA; ISO
- Pdgfa: enables, IEA; ISS; ISO
- Pdgfb: enables, IEA; ISS; ISO
- Prl2c2 (prolactin family 2, subfamily c, member 2): enables, IDA (occurs in blood vessel endothelial cell) PMID:7527157
- Prl2c3 (prolactin family 2, subfamily c, member 3): enables, IDA (occurs in hematopoietic stem cell) PMID:12935903
- Reg1 (regenerating islet-derived 1): enables, IBA; IEA; ISO PMID:10526060
- Tgfa: enables, ISS; IBA; IEA; ISO
- Tgfb2: enables, TAS PMID:16257223; IEA
- Vegfa: enables, IDA PMID:9446618; IEA; ISS; IBA; 1 more
- Vegfd: enables, IDA PMID:8876195; IEA; IBA

Genes annotated directly: enables, IEA; ISO (12):
Bmp6 Igf1 Bmp10 Bmp3 Csf1 Angptl3 Bmp7 Bmp4 Tgfb1 Gdf2 Bmp2 Fgf14

Genes annotated directly: enables, IEA (36):
Rabep1, Nodal, Inhbc, Pdgfd, Il9, Gdf9, Mstn, Inhba, Inhbb, Bmp15, Tgfb3, Inha, Lefty2, Bmp5, Gdf1, Gdf5, Gdf3, Amh, Rabep2, Lefty1, Gdf6, Gdf11, Bmp8b, Il2, Inhbe,
Fgf12, Gdf7, Fgf13, Pdgfc, Gdf15, Bmp8a, Csf2, Il5, Fgf11, Gdf10, Il4

Genes annotated directly: enables, IEA; IBA; ISO (6):
Fgf10, Fgf5, Fgf7, Fgf8, Fgf9, Igf2

Genes annotated directly: enables, ISO (6):
Agt Ccn2 Hgf Il6 Nrg1 Osm

Genes annotated directly: enables, IEA; ISS; IBA; ISO (6):
Artn, Fgf1, Gdnf, Pgf, Pspn, Ptn

Genes annotated directly: enables, IEA; IBA (14):
- Fgf15
- Fgf16
- Fgf17
- Fgf18
- Fgf21
- Fgf22
- Fgf23
- Fgf3
- Fgf4
- Fgf6
- Mdk (midkine)
- Ntf5 (neurotrophin 5)
- Vegfb
- Vegfc

Genes annotated directly: enables, IBA (7):
Bdnf Reg3a Reg2 Ngf Reg3g Cdnf Reg3b

Genes annotated directly: enables, IBA; ISO (4):
- Csf3
- Btc
- Gh
- Ntf3 (neurotrophin 3)

Complexes and other annotated entities (3):
- Platelet-derived growth factor AA complex: enables, NAS PMID:7679113
- Platelet-derived growth factor AB complex: enables, NAS PMID:7679113
- Platelet-derived growth factor BB complex: enables, NAS PMID:7679113

GO term: growth factor activity
The function that stimulates a cell to grow or proliferate. Most growth factors have other actions besides the induction of cell growth or proliferation.
Identifier: GO:0008083
Parent terms: is a receptor ligand activity
